ZNF69 (zinc finger protein 69)
Homo sapiens, ChEA3 tissue library, prostate

Content: genes co-expressed with the factor in samples of this tissue

Co-expressed genes (300):
AP3B2, ACVR2B, SLC38A6, RSPH3, CREBRF, CPN2, ZNF225, KIAA0825, POU5F2, RP11-646I6.3, GYG2P1, ZNF493, EFCAB13, ZNF638, TBCK, ZNF486, MDM4, RABGAP1L, TBC1D27P, FGF13, CARD8, MYO9A, MAGI2, SANBR, NPY6RP,
CTD-2554C21.2, CDKL5, ALG11, ZNF99, GSG1, EFCAB6, SIRPB1, PPP5D1P, ZNF224, NOX4, AMN1, ALPK1, GABPB2, ATP6V0A2, ZNF506, ABCA6, FBXL2, UTY, CCSER1, BLTP1, NBPF9, RP11-568K15.1, CEP112, TFDP2, SCART1,
GRK3, CFLAR, ZNF841, ZNF670-ZNF695, AC010522.1, PLEKHA5, TASL, ITK, ACOT11, CCDC125, FRK, B4GALNT2, MBD5, NOPCHAP1, ERVW-1, SFT2D2, TCAF2, SATB1, HOOK3, AL023806.1, KIR3DX1, RP11-455G16.1, PBX1, LRRTM4, PCSK1,
APOL4, ZNF141, CCDC122, CLEC4E, ZNF429, WTIP, KLRD1, SLC14A2, ELK4, MTMR10, NR2C2, AC024560.3, SMAD2, ZNF483, GK5, ADCY2, FAM241A, ZNF619, SHPRH, TPH2, BBIP1, LINC02898, OLA1P3, FARP1, BIRC6,
RPAP2, ADGRE2, TEX9, NOTCH2NLA, PXYLP1, KYNU, ZNF280D, INTU, ZNF445, ZNF439, VPS13D, SPATA6L, FRMD4A, CYB5R4, ACCS, SSBP2, CATSPERG, NXNL2, RP11-805L22.2, MACF1, B3GALT2, MIGA1, BAZ2B, CPLANE1, SLFN12L,
CCDC30, EPB41L4A, TPM3P9, KIF13B, TET2, NFIB, LRMDA, GADL1, REV3L, DCHS2, CAPS2, ZNF292, TAF8, FSIP2, AL590762.11, PSMG4, PCDHA4, SBF2, KANSL1L, ZNF814, ARHGAP15, ZNF562, C3orf62, C4BPB, HELB,
ZBTB20, TRANK1, LRCH3, MTRFR, ZNF519, INTS6, AGO3, MYORG, EFHC1, ZNF333, ZNF611, HLA-DQA1, CHRNB4, LCLAT1, ZNF431, NPHP3, ZNF649, ZNF471, ODF2L, ZC3H11D, ESRRG, ZNF37BP, SPEF2, TCF7, ASH1L,
IGFL4, ANKRD36, KLHL6, ARID1B, CCNL1, KCNE4, ZFP14, ZNF382, MIPOL1, REL, SLC35A3, RP11-749H20.3, CACNB4, WDPCP, CLN5, CDKL3, PUS7L, SLF2, BCO2, ZNF432, OPA3, KLF8, NICN1, ZSCAN30, GARRE1,
ATXN3, C8orf34, UNC80, ORC4, ABI2, GTF2IP7, BMPR1A, INO80C, ARHGEF37, AKAP19, RP11-226E21.4, ASPA, ATF7IP, KIAA1328, ZNF577, ADAM32, TESPA1, PEAK1, MPPED2, ZNF793, FBXL20, TIGD1, ZNF891, LGALS2, TMEM45A,
NEDD4, ARL10, MPDZ, ATM, AKR1B15, CENPC, SORBS2, TMEM212, AC004813.1, INO80D, NANOG, RGPD5, HCAR1, CCDC148, PHC3, GPALPP1, FAM47E, TYW5, PLA2R1, ATP10B, ZNF704, ASTN2, HINFP, ARHGAP12, AC073333.1,
PXMP4, ZDHHC15, FMO5, ATP9B, RGPD8, FSD2, N4BP2L2, GTF2IRD2, RREB1, KPNA5, ZNF440, SMG1, RP11-9J18.1, RP11-307A17.2, ARMCX4, RP11-402K9.1, RAB3IP, KY, DYNAP, THADA, WHAMMP3, ZNF554, ADH4, DPY19L2P2, HLA-L,
GPR12, USP49, ICA1L, TVP23C, ACSM2A, XAF1, SHC4, ZNF660, ENOSF1, FAM221A, DMD, DNAJC10, DELEC1, PM20D2, C12orf76, DDHD1, GOLGA8N, GCC2, AC109486.1, TSHZ2, KATNAL2, SCIN, CLASP2, PARD3B, RBM47
